progressive paralysis WBPhenotype:0000473
Caenorhabditis elegans, WormEnrichr library Phenotypes WormBase 2018

Set type: genes associated with a phenotype

Genes (15):
- F54H5.3 (Major sperm protein)
- pat-3 (Integrin beta pat-3)
- unc-120 (Serum response factor homolog)
- twk-1 (Potassium channel domain-containing protein)
- klf-3 (Kruppel-like factor 3)
- uba-1 (E1 ubiquitin-activating enzyme)
- unc-52 (Basement membrane proteoglycan;Basement membrane-specific heparan sulfate proteoglycan core protein;Ig-like domain-containing protein)
- mau-6
- mua-6 (Intermediate filament protein ifa-2)
- pat-2 (Integrin alpha pat-2)
- F54H5.14 (Lipid-binding serum glycoprotein C-terminal domain-containing protein)
- rsks-1 (Ribosomal protein S6 kinase beta)
- tln-1 (FERM domain-containing protein;I/LWEQ domain-containing protein;Talin central domain-containing protein)
- coq-1 (All trans-polyprenyl-diphosphate synthase PDSS1)
- mau-3
